GO term: regulation of extrinsic apoptotic signaling pathway
Species: Sus scrofa
Database: Gene Ontology annotations
Description: Any process that modulates the frequency, rate or extent of extrinsic apoptotic signaling pathway.
Identifier: GO:2001236
Synonyms: regulation of extrinsic apoptotic signalling pathway
Parent terms: is a regulation of apoptotic signaling pathway
Regulates: regulates extrinsic apoptotic signaling pathway
Child terms with annotated genes: regulation of extrinsic apoptotic signaling pathway via death domain receptors (20); negative regulation of extrinsic apoptotic signaling pathway (35); positive regulation of extrinsic apoptotic signaling pathway (28); regulation of extrinsic apoptotic signaling pathway in absence of ligand (10)
Aspect: biological process
Evidence codes: IEA electronic annotation

Genes annotated directly (2):
- TRAF1 (TNF receptor associated factor 1): involved in, IEA
- DEPTOR (DEP domain containing MTOR interacting protein): involved in, IEA

Further genes annotated to more specific terms (64):
- AGT (angiotensinogen)
- AGTR2 (angiotensin II receptor type 2)
- AR (androgen receptor)
- ATF3 (activating transcription factor 3)
- BCL2L14 (BCL2 like 14)
- BID (BH3 interacting domain death agonist)
- BIRC6 (baculoviral IAP repeat containing 6)
- BRCA1 (BRCA1 DNA repair associated)
- CD40LG (CD40 ligand)
- CFLAR (CASP8 and FADD like apoptosis regulator)
- CSF2 (colony stimulating factor 2)
- CYLD (CYLD lysine 63 deubiquitinase)
- DDX3X (DEAD-box helicase 3 X-linked)
- FADD (Fas associated via death domain)
- FAIM2 (Fas apoptotic inhibitory molecule 2)
- FASLG (Fas ligand)
- FEM1B (fem-1 homolog B)
- FGG (fibrinogen gamma chain)
- G0S2 (G0/G1 switch 2)
- GATA1 (GATA binding protein 1)
- GDNF (glial cell derived neurotrophic factor)
- GRINA (glutamate ionotropic receptor NMDA type subunit associated protein 1)
- HMGB2 (high mobility group box 2)
- HMOX1 (heme oxygenase 1)
- HTRA2 (HtrA serine peptidase 2)
- HTT (huntingtin)
- ICAM1 (intercellular adhesion molecule 1)
- IFI6 (interferon alpha inducible protein 6)
- INHBA (inhibin subunit beta A)
- ITGAV (integrin subunit alpha V)
- LTA (lymphotoxin alpha)
- LTB (lymphotoxin beta)
- NRP1 (neuropilin 1)
- PAK2 (p21 (RAC1) activated kinase 2)
- PEA15 (proliferation and apoptosis adaptor protein 15)
- PML (PML nuclear body scaffold)
- POU2F2 (POU class 2 homeobox 2)
- PSME3 (proteasome activator subunit 3)
- RELA (RELA proto-oncogene, NF-kB subunit)
- RIPK1 (receptor interacting serine/threonine kinase 1)
- RNF34 (ring finger protein 34)
- SCG2 (secretogranin II)
- SERPINE1 (serpin family E member 1)
- SFRP1 (secreted frizzled related protein 1)
- SFRP2 (secreted frizzled related protein 2)
- SH3RF1 (SH3 domain containing ring finger 1)
- SIAH2 (siah E3 ubiquitin protein ligase 2)
- SRC (SRC proto-oncogene, non-receptor tyrosine kinase)
- STX4 (syntaxin 4)
- TERT (telomerase reverse transcriptase)
- TGFBR1 (transforming growth factor beta receptor 1)
- THBS1 (thrombospondin 1)
- TLR4 (toll like receptor 4)
- TLR6 (toll like receptor 6)
- TMBIM1 (transmembrane BAX inhibitor motif containing 1)
- TMC8 (transmembrane channel like 8)
- TNF (tumor necrosis factor)
- TNFAIP3 (TNF alpha induced protein 3)
- TNFRSF12A (TNF receptor superfamily member 12A)
- TNFSF11 (TNF superfamily member 11)
- TNFSF12 (TNF superfamily member 12)
- TRAF2 (TNF receptor associated factor 2)
- UNC5B (unc-5 netrin receptor B)
- WWOX (WW domain containing oxidoreductase)
